# RNA interference (GO:0016246)

Organism: Caenorhabditis elegans
Source: WormEnrichr library GO Biological Process GeneRIF Predicted zscore
Set type: genes predicted for the term from their co-expression with genes already linked to it

Genes (200):
hira-1, snrp-200, par-4, isw-1, nmy-2, hecd-1, scc-1, mre-11, F55A12.5, gex-3, xpo-1, trcs-2, tlk-1, Y75B8A.13, mut-7, him-1, unc-40, mep-1, F54B3.1, smc-4, lat-1, D1044.6, F45F2.10, hmp-2, kin-4,
dgk-4, let-711, apr-1, M106.2, F33E11.3, let-526, depd-5, mrck-1, math-33, dpy-28, T16G12.6, mel-28, sel-5, sas-1, tbck-1, athp-2, C32D5.10, ani-1, sqv-5, ZK688.5, npp-9, mip-2, met-2, T24B8.7, lin-49,
dock-11, Y34D9A.7, B0511.12, aspm-1, smc-6, rbm-26, rcor-1, tbcd-1, nhl-2, sax-7, brf-1, rrf-3, pold-1, ama-1, pqe-1, Y50D7A.8, vps-15, ulp-2, attf-3, npp-14, pqn-87, arid-1, pqn-59, fzr-1, vab-1,
cdk-12, tim-1, M04F3.5, apc-17, T19B4.5, mig-38, npp-10, ubr-5, csk-1, set-16, cbp-1, cmtr-1, par-3, mask-1, hrpu-1, luc-7L3, F41H10.3, egl-27, sur-2, nefr-1, duo-1, smgl-2, lin-13, bltp-2, prp-8,
pole-1, npp-3, unc-34, rict-1, lin-36, npp-8, rbc-2, pis-1, F56C9.10, hsr-9, cip-2A, icp-1, wnk-1, dna-2, let-765, gsox-1, tam-1, athp-1, apc-1, pqn-20, snpc-4, mcm-2, F13B12.6, clk-2, cam-1,
ssl-1, glp-1, W04A8.6, zyg-9, spr-5, rgr-1, pqn-65, npp-7, ifet-1, vps-50, C50F2.2, ints-2, Y53F4B.9, ppm-1.D, nfi-1, rga-4, trr-1, R10E4.11, let-363, srgp-1, tsct-2, dhhc-8, npp-6, maco-1, rod-1,
imb-3, ttc-17, C50B6.3, cnk-1, npp-21, Y79H2A.3, wve-1, taf-6.2, snf-6, vps-11, wdr-5.3, ztf-20, emb-5, lex-1, magu-1, tmem-131, wee-1.3, crml-1, dog-1, Y48G1C.8, scc-2, Y77E11A.7, gld-4, atm-1, hcp-1,
mcd-1, sam-10, unc-71, ZK524.4, sumv-1, sftb-1, mtm-3, tra-2, F26G1.1, efa-6, rig-4, ints-1, pig-1, F25G6.9, mes-4, gei-17, top-2, M03C11.3, ced-9, spt-5, citk-2, smc-3, sin-3, gon-4, scc-3
